Organism: Mus musculus (genes given as human orthologs)
Source: Harmonizome dataset JASPAR Predicted Mouse Transcription Factor Targets 2025
Set type: transcription factor
Association: target gene-transcription factor associations predicted using known transcription factor binding site motifs
Measurement: association by computational motif search

Genes (499):
SPIN2B, CWC22, ZNF34, CD300LF, PRL, ZNF429, ZNF845, PRDX5, H2BC13, H2AL3, OAS1, CSTA, VN1R5, CHCHD4, SERPINB9, PPY, HOOK2, SSX4B, PROC, SYCP3, EID1, MFSD1, ILF3, NXF2, ARHGAP12,
TMEM43, ENTPD4, LAMP1, MSANTD5, KISS1, BAZ1B, PRELID3A, CCDC116, ZNF724, PIGK, GET3, DNAJC5, DCAF13, OXCT2, DHODH, SLC25A32, IER3, MPP2, SPOP, S100A11, PRAMEF7, C1QTNF2, BCL2A1, PCID2, THADA,
TIMM21, OSGEP, SLC25A15, COPS7A, TFDP1, CYCS, AK1, FANCF, TELO2, FAM178B, CDK4, CDK7, GAS2, JPH1, GPR180, HBQ1, VAPB, BBS5, ARMCX1, UBAP2L, PTBP1, PTPRS, CPLX3, RNF212, CUL4A,
CIART, S100A9, NUP50, PKN1, PRMT1, GAPDH, UBE2Z, SGK3, DEGS1, MUSK, SBNO1, KATNAL1, APEX1, ZNF713, TCEAL6, MPP3, ZNF747, EN1, RRAGB, LRIG3, ACOT1, NOL11, AMDHD2, KLF15, ANGPTL4,
IL17B, SYCP1, BAX, NRG4, G6PC3, DCTPP1, FEM1C, GTF2IRD2B, MLLT10, NNT, PHF7, HOXD1, ZFR2, HDGF, DVL2, KLF9, PSMG1, AP5Z1, KICS2, TMEM266, ZMYM6, DHX40, TMT1A, ERCC5, OR5B3,
BRAT1, STK39, NAT8, MATCAP1, NEIL2, DAZL, RAD9A, IGF2R, MAGI1, GNS, INO80, CTAG1B, CHST14, PIP4P1, SCAND3, SMIM40, USP28, IMPDH2, WDR88, SEM1, PUS7L, SLC26A2, CUTA, WDCP, LDHD,
HPS5, BUB1B-PAK6, POLA1, KDELR3, CRACDL, GAREM2, KDELR2, NECAB2, ACOD1, MED20, NAPSA, PCNX4, SOX8, OSBPL1A, FHIP2A, GLS2, PALB2, AADACL4, GSX2, ATXN3, PZP, DDO, DDX59-AS1, IRAK4, CEP295,
ANKRD24, ZNF892, MRPL50, FSAF1, PSMC2, SPIDR, NME4, SLC61A1, FREM3, GSKIP, SLC35H1, LY6S, SMIM30, OR5K4, HMGCL, H2AC4, PPARGC1B, DHDH, DYNLT2, CBY2, LOC102724560, GNL1, RCBTB1, CCRL2, CTHRC1,
BTLA, TMEM243, SLC35G2, PEDS1, PCDHB4, PRSS41, CD164, ZEB2, DYRK1B, STAC3, TLR1, TOP1, ZNF775, HSPA9, RANBP2, PCBP1, HSPA5, CREB3L1, NCAPH2, CDK6, STMN1, RAB11FIP1, KCNG1, NUBP2, ARHGAP9,
CWC27, LACTB2, MYZAP, CNOT6, RASAL1, CCND2, FOXK1, ASIC1, TNPO2, METTL9, WDSUB1, PDPK1, PICALM, GDF9, MGLL, LEPROTL1, DTYMK, PRR3, TYW3, ST3GAL5, PGRMC2, SAMD13, TAF1C, RHOBTB3, ELOVL6,
AKAP1, DNAJC2, JPT2, PHF20L1, SLC22A16, CES2, BTBD9, CEP162, WEE1, SNU13, WASHC2C, EIF2B5, TMEM147, FOXL1, NDRG4, LOX, TRMO, MTRES1, SNRPA, ZDHHC16, SUGT1, TLE1, SATB2, LDB2, SPCS3,
RUNDC1, PLN, DUSP2, GIGYF2, RNASEH1, USP4, OR10AD1, YAP1, TMEM97, FKBP8, RRAGD, STUB1, CC2D1B, POGLUT2, CCDC22, ZFPM1, NRARP, DNAJC11, SMIM24, TBC1D13, SCFD2, TRIM43B, ABT1, ZNRF3, DHDDS,
HDAC2, SDE2, CALHM3, HSD17B3, SLX4IP, CBX8, TAF7L, TMED2, HNRNPD, KXD1, F2RL1, PLET1, SLC6A15, OR2AK2, CTNNA3, CERS6, CCDC9, CMTM6, SIPA1L3, SMYD2, GOLT1A, SULT2B1, SACK1F, WNT2B, SEC22A,
VAPA, WDR77, MORC2, KIAA0513, EXTL2, PRDM4, NOP2, DENND4B, AMMECR1L, SEH1L, SPPL3, TASP1, ACOX2, TMEM109, EIF5A2, GNPAT, SNAPC1, ITGAD, PDHA2, CD24, GTF2H1, SMARCC2, YBX3, IDI1, BTG3,
HNRNPA1, HSPD1, INSM1, DLX2, TAF4B, SLC25A36, SLC36A1, MYDGF, PECR, BHLHA15, ENO1, FKBP11, PLA2G6, CDC37, PPP1R13L, TBKBP1, PLOD3, TMEM169, USP14, CDCA2, PROK2, DNPEP, CCDC77, CCDC73, AP2B1,
CHSY1, HELT, LTA4H, FOXRED2, RAB5A, TRAPPC5, MAP7, INPP1, CHCHD6, ZNF510, NRP1, PPIB, DCPS, CFDP1, CD200R1, TSR1, DCTN5, VSTM4, TMBIM6, SPATA6L, EIF1, DRG2, MTHFR, CCNE2, GCC2,
ASPSCR1, VPS26A, TMEM215, MOGAT2, RPS6KA4, GANAB, RNF7, MSI2, UBE2Q1, TMC6, RSPH3, CLCN7, ZFAND6, MTX3, TAS2R13, B3GNT2, ITGB3BP, TIMM8A, UBE2B, TMEM214, IGF2BP3, SIRT6, SIRT4, SLC20A1, SLC30A7,
EFNA1, CLCC1, GCSH, TCL1A, CFAP20, SLC15A4, DCUN1D4, LZTFL1, MYEF2, PER1, HPGD, BSG, CXCL3, LFNG, HAUS8, TNFAIP3, EBNA1BP2, ZNF189, VAMP2, FAM184B, PTGES3L, GMPPB, BAG2, NAT10, GALNT10,
SLC51A, CECR2, KCNH8, UQCRQ, JMY, OTOGL, FAM114A1, EIF3A, MKKS, ITPK1, SEZ6L2, AKAP11, FZD7, FZD9, EXOSC1, LPAR2, ABCA13, SLC7A5, SLC7A2, CMPK1, SLITRK1, CEP70, RALB, SAE1, MAFK,
HIGD1A, HSPE1, DHRS7, NABP1, KRTAP4-3, KRTAP4-5, TXNDC12, HACD3, KANSL2, CFAP57, SEC16A, CSTB, PGM1, KCTD9, ETF1, HNRNPH2, DDAH1, GALNT9, NLRP3, LAS1L, SLC25A22, MICU1, MDN1, HSPBAP1

Set: Arnt::Hif1a
Link: https://jaspar.elixir.no/matrix/MA0259.2
